Zinc-2 iModulon
Escherichia coli K-12 MG1655, iModulonDB, dataset modulome

Regulator: ZraR
Function: Tolerance to high zinc concentration
Category: Metal Homeostasis
Overlap with the known regulon: precision 100%, recall 33%
Method: independent component analysis of an RNA expression compendium
Expression variance explained: 0.07%

Member genes:
- zraP (b4002): zinc responsive, periplasmic protein with chaperone activity [Cell motility]
